Organism: Homo sapiens
Source: Harmonizome dataset HPO Gene-Disease Associations
Set type: phenotype
Association: gene-phenotype associations by mapping disease genes to disease phenotypes
Measurement: association by data aggregation

Genes (10):
BIN1, TPM3, ACTA1, SIL1, MYH7, SELENON, TNPO3, DNM2, TTN, TRIM32

Gene set: centrally nucleated skeletal muscle fibers
An abnormality in which the nuclei of sarcomeres take on an abnormally central localization (or in which this feature is found in an increased proportion of muscle cells). (Human Phenotype Ontology, HP_0003687)
Link: http://compbio.charite.de/hpoweb/showterm?id=HP:0003687
